Organism: Homo sapiens
Source: Enrichr library PFOCR Pathways 2023
Set type: genes read from a pathway figure of a published paper
Resource: https://pfocr.wikipathways.org/

Genes (9):
- LIMK2 (LIM domain kinase 2)
- RASGRF1 (Ras protein specific guanine nucleotide releasing factor 1)
- RAC1 (Rac family small GTPase 1)
- PAK1 (p21 (RAC1) activated kinase 1)
- CRK (CRK proto-oncogene, adaptor protein)
- DOCK1 (dedicator of cytokinesis 1)
- SRC (SRC proto-oncogene, non-receptor tyrosine kinase)
- LIMK1 (LIM domain kinase 1)
- GRB2 (growth factor receptor bound protein 2)

Set: PMC5514737 F6
Study: PMC5514737
